protein secretion variant
Caenorhabditis elegans, WormBase phenotype annotations

Variations in the regulated release of proteins from a cell or group of cells compared to control.

Identifier: WBPhenotype:0000724
Parent terms: is a cell secretion variant

Genes whose perturbation gives this phenotype (20):
- apg-1 (AP-1 complex subunit gamma): (RNAi) WBPaper00027122
- snap-29 (Soluble NSF attachment protein 29): (allele) WBPaper00038394; (RNAi) WBPaper00038394
- F29G9.19 (ncRNA): (RNAi) WBPaper00006219
- unc-73 (CRAL-TRIO domain-containing protein;DH domain-containing protein;Rho guanine nucleotide exchange factor 26;Triple functional domain protein): (allele) WBPaper00038528
- fos-1 (Transcription factor fos-1): (RNAi) WBPaper00006219
- tomm-20 (Mitochondrial import receptor subunit TOM20 homolog): (RNAi) WBPaper00038075
- unc-41 (Putative stoned B-like protein): (RNAi) WBPaper00006219
- apm-1 (MHD domain-containing protein): (RNAi) WBPaper00006219
- rab-5 (small monomeric GTPase): (RNAi) WBPaper00027122
- tomm-40 (Mitochondrial import receptor subunit TOM40 homolog): (RNAi) WBPaper00038075
- C27H6.5 (ncRNA): (RNAi) WBPaper00006219
- rpt-2 (putative 26S proteasome regulatory subunit 4): (RNAi) WBPaper00006219
- rab-8 (Ras-related protein Rab-8A): (RNAi) WBPaper00027122
- unc-101 (AP-1 complex subunit mu-1-I;MHD domain-containing protein): (RNAi) WBPaper00006219
- gon-1 (A disintegrin and metalloproteinase with thrombospondin motifs gon-1;Peptidase M12B domain-containing protein): (allele) WBPaper00048391
- dab-1 (PID domain-containing protein): (RNAi) WBPaper00027122
- sft-4 (Surfeit locus protein 4 homolog): (RNAi) WBPaper00054186
- apt-9 (ADP-ribosylation factor-binding protein GGA1): (RNAi) WBPaper00027122
- mter-4 (Mitochondrial transcription termination factor family protein): (RNAi) WBPaper00006219
- tomm-22 (Mitochondrial import receptor subunit TOM22 homolog): (RNAi) WBPaper00038075
